Organism: Sus scrofa
Source: Gene Ontology annotations
Aspect: molecular function
Evidence codes: IBA biological aspect of ancestor; IEA electronic annotation

Genes annotated directly (3):
- ARG2: enables, IEA; IBA
- AGMAT (agmatinase (putative)): enables, IEA
- ARG1: enables, IEA; IBA

GO term: arginase activity
Catalysis of the reaction: L-arginine + H2O = L-ornithine + urea.
Identifier: GO:0004053
Parent terms: is a hydrolase activity, acting on carbon-nitrogen (but not peptide) bonds, in linear amidines
